Organism: Homo sapiens
Source: ChEA3 tissue library, other lower GI
Content: genes co-expressed with the factor in samples of this tissue

Co-expressed genes (300):
NLGN2, PHLDB1, BMP1, PTK7, SULF2, SERPINH1, MFGE8, GPSM1, EFEMP2, HOXA11, STRA6, PLOD1, RARG, TBX2, CPXM1, DLG4, ARHGEF17, ISLR, TEAD2, PCED1A, ADAM33, TSPAN9, PLXND1, STIM1, DBN1,
PCOLCE, OSR2, IFFO1, MXD4, CD81, SLC26A10P, FKBP10, OBSL1, MARVELD1, ADCY3, CNTNAP1, SDK1, CD248, RTL5, SYNGAP1, LSS, NXN, NUMBL, OLFML3, ECM1, LAMC3, ZYX, EBF4, P4HA2, MXRA8,
SLC12A4, ADAMTS10, SLC4A3, SEPTIN5, P3H3, TNPO2, ULK1, GPC1, COL6A1, AP2A1, PTH1R, FBLN2, SLC24A3, SMPD4, EFS, PIP4K2B, TMEM198B, NAB2, AHDC1, NISCH, AP2M1, PTMS, SMARCD3, PCDHGC3, DTX3,
CTSF, MEIS3, SMO, EPHB6, CRTAP, GNB3, OLFML2B, FBLN1, SLC44A2, CACNA1G, NES, PCBP4, ZCCHC24, BIN1, APCDD1, POLR2A, RAB3IL1, OAF, MAGED1, AEBP1, TBL1X, SLC39A13, EHD2, COLGALT1, PLEKHG5,
ADAMTS7, CSNK1E, ZNF512B, DCTN1, OSBPL5, GTF3C1, RHBDF1, FSCN1, SPON2, CACNB3, CAMKK1, CIZ1, PLPPR2, HOXA10, LRRC8A, THY1, GNL1, CRMP1, HAND2, PDGFRB, CUL7, DNM1, PTPRS, TUBG2, RFTN1,
C1R, NPR2, CALHM2, RASL12, STMN3, IGFBP2, FAM53B, KANK2, SLC2A8, POLDIP3, COL1A1, ADAMTSL4, CMTM3, ADGRA2, COL6A2, RXRB, CHST3, TBC1D16, FBXO41, NXF1, SIN3B, KAT2A, MXRA7, SHC1, ATN1,
CLIP3, MAP3K12, PACS1, RAB34, SH3PXD2B, UAP1L1, TMEM214, ELK1, DCTD, CDC25B, GDI1, CENPT, TSPYL2, NOTCH3, SERPINF1, ZDHHC8, HTRA1, COPZ2, MRC2, GYPC, SF1, BOK, GAA, ASAP3, CD276,
CORO2B, EMILIN3, LY6E, B4GALNT4, FGD1, NCOR2, SAE1, DTX1, RTL8C, VPS39, UBQLN4, GABBR1, ARHGAP33, ZNF362, MAGED2, NSMF, SLC17A9, EPHB4, CNTROB, HK1, ADRA2C, SEC61A1, PHF13, TXLNA, CHRD,
SCARA3, RANBP10, VASN, FOXL2, PTPRA, NRBP1, SEMA4C, RIC8A, WDR86, CPZ, RASSF1, TBKBP1, HIC1, LCNL1, TRO, RASA3, GLI1, CD99L2, MAGED4B, GGT7, ZBTB46, C1QTNF6, CILP, SNX21, DPYSL4,
COL7A1, KCTD15, NCKAP5L, USP21, FHOD1, PPRC1, ANGPTL2, PLXNA1, MAPK12, SGSH, RPL12, LAMB2, STK36, APEX1, KIF7, UBA1, UBAP2L, PPP1R18, AC009336.19, CHPF2, MYC, DVL2, TWIST2, PDE4A, DLGAP4,
GPR161, KRABD3, HSPA12B, CD99, PLCG1, ZNF618, TNS2, TPD52L2, ARHGEF25, NFE2L1, NRXN2, ZMIZ1, MAST2, EVA1B, DDX39B, PKD1, MAP4, AARS1, CLK2, RIPOR1, ABCA2, IGFBP4, PCGF2, SND1, RCOR2,
PLPP1, CORO6, P3H1, CALML6, FHIP2B, LRPAP1, WNT4, SORBS3, RUSC2, KLHL22, SCARF2, RING1, PRRC2A, LTBP3, EFNB3, BRSK1, PKD1L2, PYROXD2, PIP5K1C, ANKRD13B, TMEM109, ZFYVE21, UBE2Z, C1QTNF1, C11orf68

Transcription factor: NFATC4 (nuclear factor of activated T cells 4)
